Transcription factor: JUNB (JunB proto-oncogene, AP-1 transcription factor subunit) (part 2 of 4)
Species: Homo sapiens
Database: UniBind robust binding sites
Method: ChIP-seq peaks with a well-placed motif match, within 1000 bases of a transcription start site; from most of the collection's experiments

Genes with a site, most supported first, continued:
LINC01359, ENSG00000248458, PTGFR, KYAT3, RBMXL1, GBP3, EVI5, TMED5, CCDC18, DPYD-AS2, AC099670.3, RNPC3, RNPC3-DT, ENSG00000228420, ENSG00000225650, ENSG00000290121, OTUD7B, ADAMTSL4, MIR4257, ENSG00000203804, ENSG00000289457, CDC42SE1, GABPB2, AL589765.7, LCE3D,
RPS27, CKS1B, GON4L, AL590666.1, PRCC, LINC02772, DCAF8, CD84, MPZ, ATF6, ATF6-DT, RGS4, RPS13P1, ENSG00000272205, RABGAP1L, ENSG00000289573, UCHL5, ENSG00000287989, RNU6-89P, MGAT4EP, AL592146.1, RAB29, AC119673.1, TRAF3IP3, NTRAS,
AL513314.2, LOC101927143, ENSG00000275406, AL160004.1, ENSG00000286263, LNCATV, TBCE, LOC124904559, GNG4, AL359764.2, WDR37, AL355303.1, IL15RA, GATA3, GATA3-AS1, CELF2, ENSG00000289920, SLC39A12-AS1, ENSG00000279819, ENSG00000289350, RN7SL241P, CEP164P1, ENSG00000289834, SRGN, USP54,
AC073389.1, FAS, ENSG00000237417, AL355490.2, NANOGP6, BLOC1S2, SFXN3, SH3PXD2A-AS1, ENSG00000233547, CASP7, MIR4483, FAM204A, AL139407.1, LINC02930, ATE1, ENSG00000226864, LINC00601, JAKMIP3, SYT8, AC131971.1, RNU7-50P, NUP98, PGAP2, STIM1, OR56B3P,
AC091564.6, ENSG00000255159, RPL21P97, LOC101928008, SBF2, ENSG00000254554, ZBED5, ZBED5-AS1, BTBD10, SAAL1, ENSG00000255254, TSG101, ENSG00000289499, AL135934.1, AC018410.2, MIR3161, AP003557.2, ENSG00000289621, MS4A6A, PRPF19, ENSG00000257052, LRRN4CL, TMEM179B, AP001160.3, SNX15,
ENSG00000270775, MALAT1, TALAM1, AIP, GSTP1, PPP6R3, ENSG00000260877, CLPB, ENSG00000255115, CREBZF, ENSG00000278953, BIRC2, ENSG00000288833, AP003027.1, CRYAB, HSPB2, HSPB2-C11orf52, RNU7-187P, USP2-AS1, UBASH3B, AP001970.1, OR8D1, ENSG00000254607, ENSG00000255966, GAPDH,
LRRC23, ENSG00000111671, RPL13P5, ENO2, C1RL-AS1, NECAP1, AC006581.1, KLRD1, ARHGDIB, LINC02909, RASSF8, SSPN-AS1, ENSG00000276058, RPL7AP74, SLC38A1, RND1, MIR1293, MYG1, IL23A, AC078962.1, SLC35E3, TBC1D15, GLIPR1L2, AC130415.1, DUSP6,
ATP2B1, ATP2B1-AS1, LOC105369911, PMCH, ENSG00000281344, NT5DC3, ENSG00000257327, ENSG00000257221, AC009803.2, AC079384.1, BICDL1, RNF10, LOC128071547, RNF34, CLIP1, ENSG00000289831, RIMBP2, RNF6, ENSG00000232117, RUBCNL, ENSG00000176124, AL160254.1, LINC00561, ENSG00000287330, LINC00460,
NAXD, NAXD-AS1, TUBGCP3, AL161668.1, ENSG00000259003, ENSG00000259054, ENSG00000280129, RNF212B, AP4S1, RN7SKP193, FRMD6, RNU6-1291P, GNPNAT1, GNPNAT1-DT, ENSG00000258563, ENSG00000289208, RDH11, LINC01629, DIO2, SERPINA6, CINP, TECPR2, IGHV3-63, NSMCE3, EMC4,
RPLP0P10, EXD1, CHP1, ZNF106, RN7SL487P, BLOC1S6, ENSG00000260170, ENSG00000231169, ARPP19, WDR72, ENSG00000259557, MAP2K1, SNAPC5, MIR4512, UACA, ARID3B, PPCDC, FDPSP9, ENSG00000270919, MIR5572, ENSG00000289704, SAXO2, ENSG00000259404, ENSG00000259609, ENSG00000291062,
MFGE8, ENSG00000289017, ENSG00000289464, LOC124903567, MIR5587, ECI1, ABCA17P, CRYM, AC008870.1, SETD1A, AC135048.3, KAT8, AC026471.4, ADCY7, ENSG00000261047, KIFC3, CES4A, NQO1, NQO1-DT, PMFBP1, RPH3AL, ENSG00000262294, RILP, MIR22HG, ENSG00000280280,
MIR6864, MIR6865, SPICP3, KCTD11, SOX15, AC087501.1, LOC124903940, MPRIP, AC104024.4, MIEF2, ALDH3A1, LOC124903956, RNU6-1034P, NSRP1, AC104984.2, hsa-mir-423, MIR423, MIR3184, PSMD11, SYNRG, AC243585.2, CCR7, JUP, VAT1, NBR1,
AKAP1, AKAP1-DT, TSPOAP1-AS1, ENSG00000290457, RGS9, RECQL5, SAP30BP, TRIM65, AC087289.2, MFSD11, SRSF2, LOC124904076, SLC25A10, AP001178.3, ARHGAP28, LOC101927410, RIOK3, SS18, DSC2, MIR3929, MOCOS, ENSG00000267322, RAB27B, AC021594.2, RNU6-993P,
DAPK3, EEF2, MYDGF, C3, TRMT1, ENSG00000267598, ENSG00000267582, AC010463.3, ZNF276-AS1, ACTN4, ECH1, SERTAD1, AC010271.2, PCAT19, RABAC1, PVR, TRAPPC6A, BLOC1S3, LOC105372424, PRMT1, IL4I1, ATF5, NUP62, FPR1, ZNF613,
EPS8L1, ZNF274, AC108488.1, LOC105373418, RRM2, E2F6, MSGN1, AC023137.1, SF3B6, FAM228B, YPEL5, ENSG00000223951, LTBP1, VIT, ENSG00000235848, THADA, AC008280.3, ACYP2, RPS20P9, ENSG00000288932, LINC02579, PCBP1-AS1, DYSF, INO80B, INO80B-WBP1,
CAPG, ENSG00000278962, IL1A, IL1RN, MIR128-1, QTMAN, TEX41, AC018678.1, ENSG00000229143, TNFAIP6, RIF1, DYNC1I2, ENSG00000232788, RNY4P34, AC007679.1, KLF7, AC072062.1, FN1, ENSG00000230695, AC009955.2, SGPP2, ENSG00000283451, SP140L, SP100, ENSG00000230385,
FAM110A, SDCBP2, SDCBP2-AS1, NSFL1C, SMOX, JAG1, GZF1, LOC124904972, SGK2, MIR3646, SLPI, ZNF335, ENSG00000287335, ENSG00000228663, CYP24A1, GNAS, ADRM1, ANKRD20A11P, CYYR1-AS1, LTN1, KRTAP21-3, ENSG00000238220, KCNJ6, DSCR4, DSCR8,
ETS2, B3GALT5, AF064860.1, ZBTB21, ZNF295-AS1, TFF1, TMEM97P1, SERPIND1, CRKL, RNA5SP493, ZNF280A, CRYBB2P1, OSBP2, PISD, FBXO7, CSNK1E, JOSD1, MRTFA, SCUBE1-AS1, RTL6, IL5RA, ITPR1, BHLHE40-AS1, SGO1, ENSG00000231304,
CMC1, ENSG00000223899, LRRFIP2, RPL7AP83, LZTFL1, LINC02009, ENSG00000242849, ARF4, ENSG00000272146, SLMAP, ARL6IP5, SAMMSON, PDZRN3, ENSG00000285635, CIP2A, DZIP3, CCDC80, HGD, 7SK, ENSG00000280042, ZNF148, ENSG00000289324, SLC41A3, TPRA1, RAB7A,
AC117386.2, P2RY13, ENSG00000242908, AC026316.2, RNU6-681P, AC084211.1, AP2M1, ENSG00000288576, LOC101929106, RNU6-910P, RN7SL738P, AC139887.1, ENSG00000249673, STX18, STX18-AS1, AC110790.1, ENSG00000289761, ENSG00000283156, ENSG00000290817, RUFY3, BMP2K, ANTXR2, BMPR1B, DYNLL1P6, RPL21P49,
ENSG00000288685, TNIP3, JADE1, ENSG00000145391, AC097658.3, ANAPC10, ABCE1, ENSG00000285713, MIR4799, GATB, TMEM144, LINC01179, LINC02174, IRF2, IRF2-DT, AC099343.4, RN7SKP73, LINC02226, MIR4458HG, AC091965.1, LOC100419318, AC027335.1, CCT5, ATPSCKMT, ENSG00000251196,
PRLR, SLC1A3, ENSG00000177738, F2RL2, FABP5P5, CAST, CHD1, LOC100289230, PAM, AC024587.2, NREP, ENSG00000249312, MIR3661, ENSG00000272772, LOC124900193, ARAP3, ENSG00000289478, ARHGAP26, SPINK13, CSNK1A1, ENSG00000241907, ENSG00000253348, STK10, ENSG00000289170, ENSG00000290019,
ATP6V0E1, ENSG00000280139, HNRNPH1, MAML1, GMDS, GMDS-DT, NQO2, NQO2-AS1, AL158817.1, GCNT2, AL445430.2, CDKAL1, KIAA0319, H2BC8, H2AC8, ZNF165, RN7SL471P, ENSG00000270896, HCG20, ENSG00000237775, ENSG00000288587, TAF11, TCP11, CCND3, HSP90AB1,
SUPT3H, BEND6, ENSG00000289911, LOC124900229, RNU6-411P, ENSG00000230309, LCAL1, ENSG00000231533, ENSG00000218748, ENSG00000284999, RPL21P65, FAM184A, PKIB, VNN3P, RBM11P1, LINC02539, TXLNB, ZC3H12D, ENSG00000289045, LRP11-AS1, ULBP2, RAET1L, ULBP3, SYNE1-AS1, CNKSR3,
LOC101928868, ENSG00000112541, LINC00602, PHF10, AL354892.1, AL354892.2, GPR146, SNORD93, AC005154.4, ENSG00000196295, NT5C3A, DPY19L2P1, MRPS24, EGFR, ENSG00000232546, LIMK1, SNORA14A, YWHAG, AC002456.1, MIR591, SRPK2, LAMB1, ENSG00000289434, HILPDA, HILPDA-AS1,
ENSG00000273184, SSMEM1, AC083862.3, LUC7L2, FMC1, FMC1-LUC7L2, KRABD3, AGAP3, AC079200.1, LOC101929269, LOC105379311, SCARA5, LOC124902062, CHRNA6, THAP1, ENSG00000286837, SPIDR, MCM4, LOC105375840, CSPP1, COPS5, SLCO5A1, SLCO5A1-AS1, ENSG00000253237, RNU7-174P,
ZNF704, ENSG00000254380, ATP6V0D2, ENSG00000278914, STK3, ANKRD46, YWHAZ, SLEAR, RPL5P24, AP000428.2, LOC101927413, ENSG00000250727, RNF139, RNF139-DT, MIR1207, LOC124902026, LINC02055, PTK2, KANK1, KANK1-AS1, ECM1P1, RCL1, TUBB8P1, LINC01239, APTX,
AQP3, LOC100420114, PSAT1, UBQLN1, UBQLN1-AS1, AL161447.2, ISCA1, LOC101927847, ASPN, TGFBR1, RNU6-1039P, ECPAS, RN7SL430P, AL161731.1, AL360268.1, AL391056.2, SSNA1, ANAPC2, TOR4A, EXD3, NOXA1, CRLF2, ACOT9, DMD, DDX3X,
UBA1, ENSG00000289245, PLP2, ENSG00000224556, RNA5SP507, ENSG00000284994, IRAK1, MIR718, AL645608.2, CDK11A, ENSG00000227775, AL139246.4, RPL27P3, PIK3CD-AS2, FBXO44, TNFRSF8, ENSG00000226166, KAZN, AL451042.1, UBXN10, PNRC2, CLIC4, PTAFR, YTHDF2, ENSG00000289291,
AL357500.1, ENSG00000284543, ENSG00000229167, MTMR9LP, ENSG00000290045, HDAC1, AC114489.1, ZMYM1, LOC100128093, ENSG00000235549, MACF1, ZFP69B, MIR5584, UROD, LRRC41, UQCRH, TAL1, GLIS1, LOC124900439, TM2D1, ENSG00000116652, ROR1-AS1, AL357078.2, PDE4B, C1orf141,
AL691520.1, CTH, ZRANB2-DT, MGC27382, SSX2IP, CLCA2, CLCA4, GTF2B, ZNF326, ENSG00000228175, ENSG00000289544, BCAR3, AL683887.1, PALMD, DPH5, DPH5-DT, S1PR1, ENSG00000235045, AL450468.2, OVGP1, RAP1A, DCLRE1B, AP4B1, BCAS2, LINC02868,
MIR942, SPAG17, LOC105378930, GAPDHP74, ENSG00000226443, RNVU1-26, RNVU1-2A, RNVU1-14, AC245014.3, ENSG00000287978, LOC124904634, BOLA1, H2AC21, PLEKHO1, AL590133.1, PRUNE1, MINDY1, RFX5, RFX5-AS1, IVL, SPRR1B, SPRR2D, INTS3, AL513523.4, ENSG00000278694,
EFNA1, BGLAP, MIR9-1HG, AIM2, SLAMF9, DCAF8-DT, SLAMF7, LOC124904441, ENSG00000232879, UAP1, LOC127814295, RNA5SP63, ENSG00000234142, Z99943.1, ENSG00000250762, GPR161, BLZF1, NME7, KIFAP3, FMO1, AL139142.1, ENSG00000270084, ENSG00000231378, ENSG00000270575, RASAL2,
ENSG00000229407, LINC01686, ENSG00000226570, LAMC2, NMNAT2, SMG7, SMG7-AS1, ENSG00000289099, ARPC5, IVNS1ABP, ENSG00000273004, LINC01036, ENSG00000229989, ENSG00000229747, ENSG00000224671, CHI3L1, ENSG00000229652, MDM4, AC244035.2, IL10, IL19, YOD1, ENSG00000226843, ENSG00000224260, AL034351.3,
MIR3122, ENSG00000228067, ENSG00000221571, LOC124900455, BROX, AIDA, DISP1, CNIH4, AC099066.1, ENSG00000213032, LIN9, ZNF678, GUK1, ENSG00000282111, RN7SKP276, MIR1182, DISC1, MAP3K21, AL122008.1, LINC01132, AL139161.1, LGALS8, LGALS8-AS1, MTND5P18, AL359764.3,
ENSG00000213026, ENSG00000272865, RN7SL148P, HNRNPU, ZNF670-ZNF695, ZNF670, OR14A2, OR2L5, RNA5SP298, LINC02662, PITRM1, ENSG00000289994, AC022535.1, LINC02649, ENSG00000279575, SFTA1P, ENSG00000228027, ENSG00000223984, ENSG00000236894, ABI1, MAP3K8, ENSG00000289874, LYZL2, ZEB1, ZEB1-AS1,
CREM, AC245041.2, LOC105378305, ENSG00000232115, PHYHIPL, EGR2, ENSG00000289487, RNU6-543P, TSPAN15, AIFM2, TYSND1, UNC5B-AS1, SLC29A3, PSAP, ENSG00000231471, ADK, DUSP13B, SFTPD, PRXL2A, GRID1-AS2, RNU1-19P, SNCG, ENSG00000234192, PTEN, ANKRD22,
ACTA2, IFIT2, ENSG00000224851, KIF11, EXOC6, MYOF, RBP4, ENTPD1-AS1, ANKRD2, RNU2-43P, POLL, DPCD, GBF1, RNU6-1231P, CALHM3, LOC102724351, GSTO1, CFAP58, CCDC186, MIR2110, ENSG00000230165, LOC101927692, ENSG00000227096, RNU6-1090P, TIAL1,
WDR11, WDR11-DT, PLEKHA1, ENSG00000230098, RPL5P28, DEAF1, EPS8L2, SLC67A1-AS, TRIM34, CAVIN3, SMPD1, TMEM41B, IRAG1-AS1, AC021269.3, PSMA1, ENSG00000256206, UEVLD, SPTY2D1, PCNAP4, HTATIP2, LOC124902847, TCP11L1, SLC1A2-AS1, IFTAP, RAG2,
RNU6-365P, AC010768.2, TSPAN18, MDK, OR4C4P, CNOT12, ENSG00000254853, ENSG00000280010, GLYATL1, FAM111A, ENSG00000256196, RNU6-933P, BEST1, ENSG00000270269, ZFTA, MARK2, TRPT1, ZNHIT2, AP003068.3, ENSG00000278952, NEAT1, ENSG00000279243, AP000769.6, AP000769.2, ENSG00000278217,
RELA, RELA-DT, TOP6BL, SYT12, RPS6KB2, PITPNM1, FAM86C2P, TCIRG1, ENSG00000255606, LINC01537, ARAP1-AS2, ARAP1, STARD10, RELT, PAAF1, PRCP, ENSG00000280307, TUBAP2, SMCO4, TAF1D, MED17, WTAPP1, MMP1, ENSG00000289383, RNU6-277P,
ALKBH8, AP003123.1, POU2AF1, ENSG00000255093, AP002008.1, ENSG00000254638, PLET1, LOC100132686, HTR3A, AP002755.1, REXO2, NXPE2, APOA5, CD3D, PHLDB1, DRC12, ENSG00000263873, RNU6-592P, OR8F1P, ENSG00000290695, ENSG00000254509, AP000866.6, MSANTD2, MSANTD2-AS1, ENSG00000278215,
LINC02725, LOC101929538, ARHGAP32, ENSG00000256540, AC005343.1, LINC00940, AC005865.2, ENSG00000291189, ZNF384, ENSG00000289303, C12orf57, RNU7-1, U47924.2, C1RL, PEX5, AC018653.1, RPS20P28, ZNF705A, OLR1, KLRC1, LINC02366, MANSC1, RPL23AP66, GPRC5A, AC092112.1,
ENSG00000244573, PIK3C2G, ENSG00000255960, SOX5-AS1, LMNTD1, RNA5SP354, C12orf71, ENSG00000256378, ENSG00000255951, SINHCAF, AC016957.2, ENSG00000274293, CPNE8, ENSG00000257114, AC074029.3, ENSG00000257763, NR4A1, KRT6A, ENSG00000257389, KRT78, HOXC11, CBX5, HNRNPA1, OR6C70, AC034102.7,
ESYT1, AC034102.6, PAN2, ENSG00000274823, LRP1, INHBE, ARHGAP9, DCTN2, AC025576.2, RASSF3, RPSAP52, RPL21P18, AC073530.1, FRS2, RNU4-65P, ZFC3H1, AC090109.1, GLIPR1, ENSG00000257497, NAP1L1, ENSG00000258215, TMTC3, CEP290, AC010201.1, AC126178.1,
ENSG00000257345, TMCC3, AC010205.1, ENSG00000257994, TTC41P, AC089985.1, C12orf75-AS1, ENSG00000257611, RPL30P12, CORO1C, AC087893.2, FAM222A-AS1, GPN3, FAM216A, ENSG00000279925, SLC8B1, GCN1, COQ5, P2RX7, ENSG00000286586, LINC02985, RSRC2, KNTC1, ENSG00000250091, AC068790.3,
AC068790.2, AC068790.5, AC079949.3, TPTE2-AS1, GJB2, LOC101927375, PSPC1P2, RNF17, MTIF3, FRY, STARD13, AL627232.1, LINC00547, ENSG00000288542, ENSG00000271216, ENSG00000233821, NRAD1, AL359706.1, LINC01198, AL157369.1, SERPINE3, RNY1P6, CCDC70, ENSG00000279677, ENSG00000237092,
DIAPH3, DIAPH3-AS1, MIR548X2, ENSG00000223880, UCHL3, SCEL, ENSG00000225579, DPPA3P3, SLITRK6, IPO5, GPR183, TEX30, AL138701.2, RNA5SP38, ENSG00000272274, AL445649.1, MIR1267, AL162497.1, AL442128.2, KLHL33, PNP, RNASE7, LRP10, IPO4, AL136295.17,
DHRS1, NOP9, CIDEB, SYF2P1, G2E3-AS1, BAZ1A-AS1, LOC112268136, MIA2, RPS29, RN7SL1, SAV1, ENSG00000289866, AL365295.2, LINC02331, SAMD4A, FBXO34, FBXO34-AS1, PSMA3, ENSG00000258427, ENSG00000258692, ENSG00000259093, RHOJ, WDR89, LOC105370532, ZBTB25,
ZBTB1, EIF2S1, RN7SL369P, MAP3K9, SIPA1L1-AS1, ACOT1, BBOF1, ENTPD5, ENSG00000259687, GPATCH2L, AC016526.4, ENSG00000258552, NRXN3, AC009396.2, CEP128, TDP1, AL135818.1, OTUB2, SERPINA1, AL121612.1, SNORD114-5, LOC124903418, MIR654, MIR300, MIR376B,
MIR376A2, MIR376A1, AL118558.3, ENSG00000289482, ADSS1, IGHV1-67, IGHV4-80, LOC124900632, MIR211, KLF13, MIR4510, ENSG00000261635, IVD, C15orf62, ENSG00000251161, MAPKBP1, SNAP23, RNU6-554P, MFAP1, FRMD5, SORD2P, DUOXA1, ENSG00000235390, GATM, AC025580.3,
GABPB1, ENSG00000244879, GABPB1-IT1, SPPL2A, ENSG00000259378, ENSG00000259709, NEDD4, TCF12, ENSG00000285253, AC018904.2, SLTM, GCNT3, ENSG00000240163, RNU5B-1, SMAD6, SMASR, ENSG00000259265, PAQR5, AC027237.4, LRRC49, THSD4, CT62, CELF6, ARIH1, ENSG00000261423,
PPIAP46, CLK3, AC100835.1, ENSG00000278991, DNAJA4, ENSG00000288592, ZFAND6, RNU6-380P, RNU7-79P, AKAP13, KIF7, U7, ENSG00000258754, NR2F2-AS1, LINC02251, LOC124903587, ENSG00000259205, LOC102723335, ENSG00000206168, MEFV, DNASE1, TRIDDENT, LOC105371062, AC130650.2, PDXDC1,
LOC124903658, RNU4-46P, IQCK, SMG1P3, ENSG00000291073, AC005632.3, PDZD9, ENSG00000260905, UBFD1, EARS2, PLK1, TNRC6A, ZKSCAN2, ZKSCAN2-DT, APOBR, AC145285.6, MAZ, AC009133.4, ENSG00000238045, SEPTIN1, FBRS, ITGAX, ENSG00000260724, ENSG00000260984, LOC100421259,
MYLK3, RNA5SP425, ENSG00000261017, LOC102723323, CHD9, AC007491.1, AC106742.1, AC109462.1, MMP2, MIR3935, MT2A, CFAP69P1, ADGRG3, SPMIP8, ENSG00000260068, ENSG00000221514, CHST4, AP1G1, ATXN1L, ENSG00000279591, AC009120.5, RNU6-237P, ENSG00000270945, LOC101928230, ENSG00000260706,
CMIP, AC092142.2, HSD17B2, AC099506.3, AC093519.2, RNF166, CMPK1P2, AC010538.1, ABR, WDR81, ENSG00000279872, EMC6, TAX1BP3, ARRB2, ALOX12P2, AC113189.3, MIR4521, AC005291.2, MIR1269B, ENSG00000230647, CDRT8, ENSG00000251537, AC005324.5, UBB, AC022596.2,
ENSG00000260328, AC104024.3, NATD1, AC068418.1, ENSG00000266527, NEK8, LOC101927018, AC127024.2, AC127024.3, TEFM, MIR4733HG, ENSG00000265118, EVI2A, UTP6, SPACA3, SLFN13, CCL5, ENSG00000289110, MIR378J, SOCS7, ARHGAP23, LASP1, PNMT, GRB7, CSF3,
ENSG00000265799, RARA, KRTAP1-5, KRT34, AC019349.1, KRT16, PSMC3IP, AC067852.5, LOC124904138, ENSG00000279602, G6PC3, ENSG00000289729, ENSG00000263293, AC027801.4, AC027801.3, DLX4, H1-9P, MSI2-AS1, RNF43, ENSG00000290039, CLTC, AC091271.1, VMP1, PTRH2, TUBD1,
ENSG00000267318, ENSG00000267526, RNU6-446P, ENSG00000289587, KPNA2, ARSG, ABCA10, CASC17, SOX9, SOX9-AS1, ENSG00000236770, AC087749.2, LOC124900399, RPTOR, AC139149.1, HGS, ARL16, FOXK2, METRNL, LOC105371956, NDC80, METTL4, RN7SL282P, LOC124900409, AP005209.2,
AP001180.2, AP002505.1, ENSG00000279962, RNU6-1021P, LAMA3, OSBPL1A, ENSG00000243925, GAREM1, LOC112268208, DTNA-AS1, AC007998.4, AC055840.1, ENSG00000280212, ENSG00000267591, RNA5SP458, ENSG00000274930, LINC01929, TCF4, ENSG00000252284, SERPINB5, ENSG00000264845, CBLN2, LINC01893, AC027575.2, ENSG00000267409,
AC010641.2, CIRBP, REXO1, SGTA, NFIC, TJP3, ZFR2, UBXN6, RPL7P50, ENSG00000290427, RPL21P129, CD320, ENSG00000267332, AC011511.3, ICAM1, ENSG00000167807, FDX2, MIR4748, ENSG00000267174, ZNF433-AS1, ENSG00000286098, ENSG00000269693, JUNB, ADGRL1-AS1, ENSG00000266913,
AC008737.3, MAP1S, PGPEP1, ELL, COPE, DDX49, HOMER3, ENSG00000269019, LPAR2, ZNF93, AC092329.4, C19orf12, ENSG00000289030, AC008507.2, LSM14A, SBSN, ZNF790, PLEKHG2, ENSG00000213904, LYPD3, PLAUR, ZNF222, ENSG00000267022, ENSG00000267144, APOC1P1,
PPP1R13L, POLR1G, OPA3, EML2, IGFL3, IGFL2-AS1, DACT3-AS1, ENSG00000268465, DKKL1, RRAS, RNU6-841P, TBC1D17, AKT1S1, NR1H2, ENSG00000269181, ZNF614, ENSG00000224579, AC105450.1, RSAD2, ENSG00000290050, ENSG00000236790, HPCAL1, AC092687.2, AC106875.2, ENSG00000290030,
AC009486.1, ENSG00000289364, RN7SKP168, SMC6, GEN1, RNA5SP86, AC018742.1, ENSG00000224361, NCOA1, KRTCAP3, WDR43, ALK, ENSG00000227028, LINC02898, RN7SL531P, RNU6-1048P, SLC3A1, PREPL, RHOQ, ATP6V1E2, SOCS5, ENSG00000222005, CALM2, ENSG00000273269, EPCAM,
FBXO11, LOC100506235, EML6, XPO1, AC107081.4, AC012370.1, VTRNA2-2P, LINC01812, APLF, FBXO48, ANTXR1, RNU6-1216P, RNA5SP96, GMCL1, ENSG00000275381, ANKRD53, OR7E91P, NAGK, AC007881.3, STAMBP, MTHFD2, LINC01291, ENSG00000276362, NEURL3, ENSG00000281162,
ENSG00000235522, LIMS1-AS1, IL1B, AMANZI, AC104653.2, ENSG00000270815, AMMECR1L, AC079793.1, ENSG00000279876, LOC124900532, ENSG00000228236, AC079790.1, GALNT5, TANK, AC019197.1, MYO3B, WIPF1, AC074286.1, AC010680.2, SESTD1, AC097500.1, ZSWIM2, ORMDL1, MYO1B, ENSG00000233766,
SLC39A10, SNORD70, CRYGC, RNA5SP118, PLCD4, BCS1L, ZNF142, INHA, OBSL1, ENSG00000289265, MFF, MFF-DT, LOC124907995, CAB39, RNU6-268P, AC005538.3, ENSG00000279218, NRSN2-AS1, TRIB3, RNU6-917P, ENSG00000241690, C20orf141, AL031670.1, LINC01751, ENSG00000224711,
AL050403.2, ENSG00000237259, SEC23B, THBD, ENSG00000279322, ASXL1, ENSG00000231034, ENSG00000235214, MROH8, BLCAP, ZHX3, L3MBTL1, LINC01728, OSER1-DT, TOMM34, TP53TG5, RNU6-563P, PELATON, PTPN1, ENSG00000236352, LOC105372703, ENSG00000130703, TPD52L2, ENSG00000290226, ZNF512B,
ASMER1, AJ009632.1, TMPRSS15, ADAMTS1, ENSG00000232855, MIS18A, LOC105369306, ENSG00000238141, AL133493.2, AP001476.3, XKR3, ENSG00000234121, MED15, AC007731.3, LOC107985532, MIR301B, MIR130B, YPEL1, IGLVIV-65, IGLVI-42, ENSG00000226595, ENSG00000253590, ENSG00000289489, XBP1, NF2,
ENSG00000279699, SLC35E4, DEPDC5, BPIFC, Z82198.1, EIF3D, AL021707.7, ATF4, TMA7B, JTBP1, CENPM, SMDT1, TRCR1, MOV10L1, KLHDC7B-DT, EGOT, ARL8B, THUMPD3, AC026191.1, THUMPD3-AS1, IL17RC, ENSG00000288550, CRELD1, GHRLOS, ENSG00000276678,
RPL13AP27, IQSEC1, RN7SL4P, LINC00690, AC010139.1, AC091493.1, TBC1D5, ENSG00000228956, RAB5A, EFHB, ZNF385D-AS2, NKIRAS1, AZI2, ZCWPW2, CIAO2AP1, OSBPL10-AS1, OSBPL10, ZNF860, CCR4, GLB1, TMPPE, AC099332.1, RPL14, EEF1GP3, CCDC13-AS2,
ENSG00000232455, CCR3, CCR2, ALS2CL, SMARCC1, TREX1, CELSR3, ENSG00000228350, GPX1, RHOA, TCTA, ENSG00000290318, CDHR4, IQCF1, TWF2-DT, ENSG00000279144, CACNA1D, LRTM1, ENSG00000240708, LOC124909383, ACOX2, ENSG00000241572, LINC02040, SLC25A26, KBTBD8,
AC020655.1, HMGB1P36, LINC00877, FAM86DP, LINC02018, LINC03214, VGLL3, RNU6-712P, CLDND1, CLDND1-AS1, LOC124906343, MIR3921, FILIP1L, NFKBIZ, RDUR, MYH15, GUCA1C, ENSG00000240766, C3orf52, MIR8076, ENSG00000239280, H2BP3, ENSG00000288667, ROPN1B, LOC124909425,
ATP2C1, ENSG00000250129, CDV3, SRPRB, AC080128.2, ENSG00000288700, AC096992.2, ENSG00000286396, ARMC8, RASA2, SLC9A9, ENSG00000240216, ENSG00000243822, ENSG00000289086, TSC22D2, SERP1, SELENOT, AC117394.2, AC092994.1, LOC105374171, AC104472.5, KCNAB1, AC091607.2, LINC02029, PTX3,
AC112770.1, TOMM22P6, ZBBX, AC079822.1, MECOM-AS1, PHC3, FNDC3B, LINC00501, LOC105374235, LINC01014, ENSG00000275163, LOC124900560, LOC124906348, USP13, ENSG00000238837, ABCC5-AS1, ENSG00000226859, FETUB, ENSG00000226652, P3H2, OPA1, EEF1A1P23, SDHAP2, LINC00885, ENSG00000289219,
DRC9, LMLN, NEUID, IDUA, SORCS2, AFAP1-AS1, GMPSP1, LINC00504, CPEB2, MED28, MED28-DT, KCNIP4, ENSG00000248343, ENSG00000289902, PI4K2B, AC068944.1, ENSG00000251438, ENSG00000288073, PGM2, KLF3, ENSG00000231160, AC095057.4, AC095057.2, AC108050.1, LNX1,
LNX1-AS2, CRACD, SRP72, ENSG00000289393, AC013724.1, FTLP10, UGT2B11, ENSG00000284695, JCHAIN, RNU6-520P, RNU6-784P, AC009570.1, ADAMTS3, LINC02499, CXCL11, RPL36P8, AC112253.1, AC092542.1, FGF5, PRKG2, HNRNPD, ENSG00000272677, SEC31A, THAP9, THAP9-AS1,
AC021192.1, ARHGAP24, ABCG2, HERC5, ENSG00000288563, ENSG00000249049, PDLIM5, C4orf54, DAPP1, MIR1255A, RN7SL728P, ENSG00000248740, GSTCD, AIMP1, AC139718.2, RNU6-119P, ENSG00000230671, MYOZ2, AC053545.1, LOC124900774, ENSG00000289869, LINC02615, AC093916.1, LINC02276, ENSG00000245112,
RN7SKP235, AC092435.1, ENSG00000280219, PRMT9, MTND2P33, MTND1P22, AC093817.2, ENSG00000289249, ENSG00000249084, LINC01098, AC108169.1, RN7SKP13, ENSG00000249539, ZFP42, FAUP3, ENSG00000279635, ENSG00000271980, ENSG00000248145, MYO10, LOC646012, LINC02223, CDH18, ENSG00000249359, RNU6-760P, TMEM183AP2,
AGXT2, ENSG00000248587, EGFLAM, LIFR-AS1, MROH2B, GHR, AC008875.1, RPS17P11, ENSG00000280159, ESM1, ENSG00000233847, ENSG00000236068, ENSG00000248288, AC010359.3, ENSG00000248846, ENSG00000229666, CENPH, ENSG00000280187, ENSG00000242602, ENSG00000249293, ENSG00000249372, ENSG00000254170, ENSG00000250330, JMY, LINC01455,
AC026726.1, MIR4280, ENSG00000249514, ARRDC3-AS1, AC026780.1, GLRX, GGCTP1, ELL2, AC104123.1, AC020900.1, ENSG00000248966, TICAM2, ENSG00000249249, ENSG00000250678, ZNF474, ENSG00000247311, GRAMD2B, TH2LCRR, IL4, CDKL3, UBE2B, ENSG00000273345, NPY6R, NME5, BRD8,
KIF20A, RNU5B-4P, CXXC5-AS1, CYSTM1, ENSG00000283155, ENSG00000288892, DIAPH1, ENSG00000228737, ENSG00000213488, AC010251.1, AC011352.3, C5orf46, SH3TC2, MIR584, SH3TC2-DT, CSF1R, ANXA6, AC008641.1, ATOX1, RNU2-48P, AC091979.2, ENSG00000249738, TTC1, LINC02159, LOC102546299,
RPS15P6, LOC100128059, ENSG00000251670, MIR4634, RN7SL684P, PDLIM7, ENSG00000253698, CANX, ENSG00000270504, FAM50B, FARS2-AS1, ENSG00000279368, ENSG00000219375, BLOC1S5, BLOC1S5-TXNDC5, AL022726.1, C6orf62, ENSG00000288851, RIPOR2, LOC105374981, SLC17A1, H1-1, H3C1, H4C1, H2AC4,
H4C3, H1-4, ENSG00000291338, H2BC5, ENSG00000289117, ENSG00000290055, MIR3143, H2BC16P, H2AC16, ZSCAN9, ZSCAN23, ENSG00000286819, Z98745.2, OR2G1P, HLA-V, DDX39BP2, PPP1R11, TRIM40, RPP21, PPP1R18, FLOT1, ENSG00000272273, IER3, DDR1, MUC22,
GPANK1, SNHG32, SNORD52, WHR1, DXO, ENSG00000286974, HLA-DOB, AL645941.3, HCG25, CUTA, ENSG00000204188, RN7SL26P, HMGA1, SMIM29-AS1, ZNF76, MIR7111, ENSG00000237719, PANDAR, TBC1D22B, TMEM217, TMEM217B, MDFI, BYSL, MED20, ENSG00000288721,
C6orf132, ATP6V0CP3, GTPBP2, NFKBIE, CDC5L, RPL36P10, GSTA3, SMAP1, COL12A1, FILIP1, MYO6, PHIP, LAP3P1, ENSG00000287294, PRDM1, Z99289.3, ENSG00000281613, AL357514.1, ENSG00000236347, ENSG00000287933, ENSG00000234117, HSF2, LOC124901391, TPD52L1, HINT3,
MTCL3, ENSG00000255330, RPL21P64, LINC01010, COX5BP2, ENSG00000283265, LOC124900217, ADGRG6, ENSG00000229017, ADAT2, STX11, UTRN, ENSG00000288551, UST, GINM1, OPRM1, CLDN20, ARID1B, RNU6-293P, ENSG00000292246, AL590286.2, Z97205.1, AL109924.4, AC093627.1, DNAAF5,
ADAP1, GPER1, PSMG3, FBXL18, SCIN, HDAC9, ENSG00000285592, RAPGEF5, GPNMB, ENSG00000234999, FKBP14, MTURN, AQP1, AC007350.1, GPR141BP, LINC01449, POLR2J4, ENSG00000273432, ENSG00000290872, MIR6838, LOC730338, LINC03211, LINC02902, AC099681.2, PSPH
